Organism: Mus musculus
Source: Enrichr library miRTarBase 2017
Set type: experimentally supported targets of a microRNA
Resource: http://mirtarbase.mbc.nctu.edu.tw/

Genes (39):
Als2cl, Bcas2, Birc5, Bsn, C12ORF56, Cacna1g, Camta1, Casp8, Epyc, Golm2, Gpi1, Kl, Larp4, Loxl2, Magt1, Mtfmt, Nhlrc4, Ociad2, Pakap, Pbx1, Plekhh1, Pycr1, Rab11fip1, Ranbp10, Rcan3,
Rnf168, Rpl7l1, Scaf11, Slc7a14, Sv2b, Synj2bp, Tmod2, Tmx4, Ttc39b, Ttc9c, Wdr43, Zc3h12a, Zer1, ZNF267

Gene list: mmu-miR-5119
